calcitriol binding (GO:1902098)
Mus musculus, miEAA, GO Annotations indirect mature

microRNAs (17):
- mmu-miR-297a-5p
- mmu-miR-377-3p
- mmu-miR-297b-5p
- mmu-miR-1198-5p
- mmu-miR-466p-5p
- mmu-miR-298-5p
- mmu-miR-466d-5p
- mmu-miR-466a-5p
- mmu-miR-1187
- mmu-miR-675-3p
- mmu-miR-129-5p
- mmu-miR-466l-5p
- mmu-miR-466i-5p
- mmu-miR-466k
- mmu-miR-297c-5p
- mmu-miR-466e-5p
- mmu-miR-511-3p
